GO term: TRAMP-dependent tRNA surveillance pathway
Species: Schizosaccharomyces pombe
Database: Gene Ontology annotations
Description: A nuclear tRNA surveillance pathway, dependent on the TRAMP exosome adaptor and the nuclear exosome.
Identifier: GO:0071038
Parent terms: is a nuclear RNA surveillance; is a tRNA surveillance
Aspect: biological process
Evidence codes: IBA biological aspect of ancestor; ISO sequence orthology

Genes annotated directly: involved in, ISO (8):
rrp46 mtr4 mtr3 csl4 dis3 cid14 rrp41 cti1

Genes annotated directly: involved in, IBA (7):
rrp40, rrp45, rrp43, air1, rrp6, rrp4, rrp42
